Organism: Pseudomonas aeruginosa PAO1
Source: Gene Ontology annotations
Aspect: biological process
Evidence codes: IDA direct assay

Genes annotated directly (2):
- algD (GDP-mannose 6-dehydrogenase AlgD): involved in, IDA PMID:17020580
- algU (RNA polymerase sigma factor AlgU): involved in, IDA PMID:19226327

GO term: cellular response to cell envelope stress
Any process that results in a change in state or activity of a cell (in terms of movement, secretion, enzyme production, gene expression, etc.) as a result of stress acting at the cell envelope.
Identifier: GO:0036460
Synonyms: envelope stress response
Parent terms: is a cellular response to stress
